Set: monocyte chemotaxis
Species: Homo sapiens
Database: Harmonizome dataset GO Biological Process Annotations 2015
Description: The movement of a monocyte in response to an external stimulus. (Gene Ontology, GO_0002548)
Link: http://amigo.geneontology.org/amigo/term/GO:0002548
Set type: biological process

Genes (17):
- IL6R (interleukin 6 receptor)
- FLT1 (fms related receptor tyrosine kinase 1)
- CALCA (calcitonin related polypeptide alpha)
- CCL23 (C-C motif chemokine ligand 23)
- CCL3 (C-C motif chemokine ligand 3)
- LGALS3 (galectin 3)
- IL6 (interleukin 6)
- RPS19 (ribosomal protein S19)
- PDGFB (platelet derived growth factor subunit B)
- PTPRO (protein tyrosine phosphatase receptor type O)
- TNFRSF11A (TNF receptor superfamily member 11a)
- MYO9B (myosin IXB)
- TNFSF11 (TNF superfamily member 11)
- CCL2 (C-C motif chemokine ligand 2)
- CCL5 (C-C motif chemokine ligand 5)
- S100A12 (S100 calcium binding protein A12)
- CCL7 (C-C motif chemokine ligand 7)
